Organism: Homo sapiens
Source: DisGeNET, all sources
Class: Disease or Syndrome

Score below 0.1, mostly text-mined (11):
TGM2, CD48, HLA-DQA1, IFNG, IGFALS, IL1A, IL1B, IL17A, PI3, SOD1, TGM6

Disease: Gluten sensitivity
UMLS: C0850024
